Organism: Mus musculus
Source: miEAA, TransmiR Transcription factors precursor

microRNAs (265):
mmu-mir-6898, mmu-mir-7016, mmu-mir-1960, mmu-mir-7035, mmu-mir-8100, mmu-mir-677, mmu-mir-30e, mmu-mir-421, mmu-mir-6931, mmu-mir-6975, mmu-mir-33, mmu-mir-12197, mmu-mir-6902, mmu-mir-7665, mmu-mir-6925, mmu-mir-8092, mmu-mir-497b, mmu-mir-6916, mmu-mir-320, mmu-mir-6407, mmu-mir-6922, mmu-mir-24-1, mmu-mir-7663, mmu-mir-7212, mmu-mir-6400,
mmu-mir-28a, mmu-mir-700, mmu-mir-8112, mmu-mir-16-2, mmu-mir-3103, mmu-mir-12191, mmu-mir-340, mmu-mir-7085, mmu-mir-6948, mmu-mir-7029, mmu-mir-423, mmu-mir-6391, mmu-mir-1982, mmu-mir-6968, mmu-mir-7026, mmu-mir-664, mmu-mir-695, mmu-mir-8108, mmu-mir-331, mmu-mir-6904, mmu-mir-207, mmu-mir-12201, mmu-mir-7687, mmu-mir-1892, mmu-mir-7003,
mmu-mir-709, mmu-mir-7671, mmu-mir-3473d, mmu-mir-6988, mmu-mir-7073, mmu-mir-6964, mmu-mir-6516, mmu-mir-148b, mmu-mir-5619, mmu-mir-101c, mmu-mir-12180, mmu-mir-7a-1, mmu-mir-6387, mmu-mir-2861, mmu-mir-6946, mmu-mir-147, mmu-mir-7012, mmu-mir-6345, mmu-mir-3086, mmu-mir-6935, mmu-mir-7009, mmu-mir-25, mmu-mir-3069, mmu-mir-704, mmu-mir-12185,
mmu-mir-5617, mmu-mir-106b, mmu-mir-8114, mmu-mir-8093, mmu-mir-6954, mmu-mir-7670, mmu-mir-6967-2, mmu-mir-7041, mmu-mir-7119, mmu-mir-7067, mmu-mir-7658, mmu-mir-6942, mmu-mir-3101, mmu-mir-7077, mmu-mir-6965, mmu-mir-1894, mmu-mir-6907, mmu-mir-8106, mmu-mir-1192, mmu-mir-7655, mmu-mir-6998, mmu-mir-1946b, mmu-mir-7058, mmu-mir-7064, mmu-mir-491,
mmu-mir-5620, mmu-mir-6905, mmu-mir-7089, mmu-mir-6962, mmu-mir-6959, mmu-mir-3091, mmu-mir-6943, mmu-mir-7092, mmu-mir-1938, mmu-mir-707, mmu-mir-6979, mmu-mir-7088, mmu-mir-3098, mmu-mir-6371, mmu-mir-7219, mmu-mir-7065, mmu-mir-8120, mmu-mir-7013, mmu-mir-3960, mmu-mir-1929, mmu-mir-1945, mmu-mir-7647, mmu-mir-3068, mmu-let-7g, mmu-mir-877,
mmu-mir-501, mmu-mir-30c-1, mmu-mir-1962, mmu-mir-8094, mmu-mir-671, mmu-mir-7674, mmu-mir-1981, mmu-mir-103-2, mmu-mir-5133, mmu-mir-6897, mmu-mir-128-1, mmu-mir-6921, mmu-mir-339, mmu-mir-24-2, mmu-mir-93, mmu-mir-23b, mmu-mir-5134, mmu-mir-7227, mmu-mir-3618, mmu-mir-5116, mmu-mir-7667, mmu-mir-7661, mmu-mir-7081, mmu-mir-6938, mmu-mir-3473e,
mmu-mir-6910, mmu-mir-6236, mmu-mir-3473a, mmu-mir-188, mmu-mir-7675, mmu-mir-6997, mmu-mir-1291, mmu-mir-3104, mmu-mir-1930, mmu-mir-7002, mmu-mir-6929, mmu-mir-345, mmu-mir-6967-1, mmu-mir-6899, mmu-mir-12192, mmu-mir-185, mmu-mir-7023, mmu-mir-3108, mmu-mir-7042, mmu-mir-8097, mmu-mir-8116, mmu-mir-32, mmu-mir-6769b, mmu-mir-210, mmu-mir-1970c,
mmu-mir-3082, mmu-mir-7017, mmu-mir-3473g, mmu-mir-8102, mmu-mir-1950, mmu-mir-7069, mmu-mir-301a, mmu-mir-1904, mmu-mir-186, mmu-mir-6999, mmu-mir-500, mmu-mir-6537, mmu-mir-6974, mmu-mir-3474, mmu-mir-7653, mmu-mir-3084-2, mmu-mir-706, mmu-mir-1893, mmu-mir-6984, mmu-mir-1b, mmu-mir-6961, mmu-mir-5123, mmu-mir-5104b, mmu-mir-1932, mmu-mir-23a,
mmu-mir-362, mmu-mir-7672, mmu-mir-22, mmu-mir-5624, mmu-mir-3061, mmu-mir-3971, mmu-mir-6900, mmu-mir-3473f, mmu-mir-7087, mmu-mir-7068, mmu-mir-532, mmu-mir-3572, mmu-mir-6928, mmu-mir-5627, mmu-mir-3109, mmu-mir-7082, mmu-mir-5100, mmu-mir-7648, mmu-mir-27a, mmu-mir-15b, mmu-mir-6970, mmu-mir-761, mmu-mir-7677, mmu-mir-148a, mmu-mir-6947,
mmu-mir-3473c, mmu-mir-7024, mmu-mir-6546, mmu-mir-107, mmu-mir-7079, mmu-mir-6958, mmu-mir-101b, mmu-mir-6971, mmu-mir-6912, mmu-mir-1190, mmu-mir-8104, mmu-mir-7030, mmu-mir-12188, mmu-mir-5622, mmu-mir-1970b, mmu-mir-3535, mmu-mir-6951, mmu-mir-1958, mmu-mir-7036b, mmu-mir-5113, mmu-mir-3094, mmu-mir-6418, mmu-mir-27b, mmu-mir-1306, mmu-mir-5618,
mmu-mir-12193, mmu-mir-374b, mmu-mir-7084, mmu-mir-5121, mmu-mir-7038, mmu-mir-6908, mmu-mir-3064, mmu-mir-7015, mmu-mir-3083b, mmu-mir-7650, mmu-mir-719, mmu-mir-7116, mmu-mir-1933, mmu-mir-5122, mmu-mir-7078

microRNA set: Men1
